negative regulation of peptidyl-threonine phosphorylation (GO:0010801)
Rattus norvegicus, miEAA, GO Annotations indirect mature

microRNAs (3):
rno-miR-290, rno-miR-21-5p, rno-miR-34a-5p
